MIT domain binding (GO:0090541)
Mus musculus, miEAA, GO Annotations indirect mature

microRNAs (4):
mmu-miR-15a-5p, mmu-miR-30e-5p, mmu-miR-425-5p, mmu-miR-9-5p
